globoside alpha-N-acetylgalactosaminyltransferase activity
Mus musculus, Gene Ontology annotations

Catalysis of the reaction: N-acetyl-D-galactosaminyl-(1,3)-D-galactosyl-(1,4)-D-galactosyl-(1,4)-D-glucosylceramide + UDP-N-acetylgalactosamine = N-acetyl-D-galactosaminyl-N-acetyl-D-galactosaminyl-(1,3)-D-galactosyl-(1,4)-D-galactosyl-(1,4)-D-glucosylceramide + UDP.

Identifier: GO:0047277
Parent terms: is a acetylgalactosaminyltransferase activity
Aspect: molecular function
Evidence codes: IBA biological aspect of ancestor; IDA direct assay; IEA electronic annotation; ISS sequence or structural similarity

Genes annotated directly (1):
- Gbgt1 (globoside alpha-1,3-N-acetylgalactosaminyltransferase 1): enables, IDA PMID:14573676; IEA; ISS; IBA
